# mitochondrial RNA surveillance

Organism: Schizosaccharomyces pombe
Source: Gene Ontology annotations
Aspect: biological process
Evidence codes: ISO sequence orthology

The set of processes involved in identifying and degrading defective or aberrant RNAs that takes place in the mitochondrion.

Genes annotated directly (1):
- rex2 (RNA exonuclease): involved in, ISO

Identifier: GO:2000827
Synonyms: aberrant RNA catabolic process in mitochondria; aberrant RNA catabolic process in mitochondrion; RNA quality control in mitochondria; RNA quality control in mitochondrion; RNA surveillance in mitochondria
Parent terms: is a mitochondrial RNA catabolic process; is a cytoplasmic RNA surveillance
